Organism: Rattus norvegicus
Source: Reactome, Enrichment Map gene sets
Note: members projected from human orthologs

Genes (10):
Canx, Crlf1, Ebi3, Il27, Il6st, Jak1, Jak2, Stat1, Stat3, Tyk2

Pathway: Interleukin-27 signaling
Identifier: 10185631
